Compound: d-Berbamine
Species: Homo sapiens
Database: DSigDB
Evidence: ChEMBL activity

Targets (2):
- CYP3A4 (cytochrome P450 family 3 subfamily A member 4): Potency 19952.6 nM
- HSD17B10 (hydroxysteroid 17-beta dehydrogenase 10): Potency 31622.8 nM
